Organism: Homo sapiens
Source: Harmonizome dataset CTD Gene-Disease Associations (part 1 of 3)
Set type: disease
Association: gene-disease associations by manual literature curation
Measurement: association by literature curation

Genes (6543):
CYP3A5, ABCB1, CRISPLD2, P2RX1, FOS, GABRR2, BCL2L1, PLAT, MTOR, ALOX5AP, TIMP3, ADRA1B, TGM1, CD3D, ST8SIA1, RNASE6, BCHE, NQO1, CASP3, PON1, NFE2L2, SRSF5, PRKCD, CCK, ADD3,
LAT, CAT, BAX, BCL2, ACHE, SOD2, BDNF, GFAP, TP53, IL1B, IL6, TNF, CASP9, JUN, MAPK1, SOD1, MAPK3, FAS, HMOX1, CYP3A4, NFKBIA, NOS2, GSTP1, RELA, PTGS2,
EGR1, ALB, HSPA5, CYCS, GSR, VEGFA, AKT1, TH, DDIT3, CDKN1A, DRD2, GCLC, CCL2, GADD45A, IFNG, CEBPB, IGF1, GSK3B, ABCG2, CXCL8, CTNNB1, CREB1, PARP1, CCND1, MAPK8,
MYC, ALDH1A1, NR3C1, CYP1A1, TGFB1, ABCC1, GPX1, CASP8, FN1, NFKB1, IL2, GSTM1, PCNA, SNCA, CYP2E1, HIF1A, CYP1A2, MAPK14, ICAM1, MMP9, ODC1, DUSP1, NOS3, EGFR, VCAM1,
PPARG, ABCC2, NR1I2, ATF3, NEFH, APP, GAPDH, CCNB1, CASP7, STAT3, MAPK9, TNFAIP3, PPP1R15A, JUNB, DDIT4, BIRC3, TNFSF10, CLU, TNFRSF10B, HRAS, SPP1, BNIP3, GPT, COL1A1, G6PD,
GCLM, MAOA, HSPB1, ADM, VIM, AIFM1, CRYAB, LHB, CDKN1B, MCL1, XBP1, MPO, IL10, NGF, SLC2A1, HSPA8, SRXN1, NOS1, RGS2, GPX3, CDK2, HSPA1A, FASLG, SLC1A2, GSTT1,
PRDX2, CHAT, SERPINE1, FSHB, ITPR1, UCHL1, AGT, MDM2, ID2, CCNB2, NR4A1, CALR, TOP2A, TPI1, BAD, GRIN2B, CDH1, UCP2, DRD1, IL4, POR, EIF4EBP1, XDH, SQSTM1, ANXA2,
CXCL1, SGK1, CP, CXCR4, ESR1, PRNP, PRL, CTSB, IL1A, GSTA4, CFLAR, RRM2, ATF4, TXNRD1, GAP43, MT1A, CYP1B1, CAV1, MT2A, HSPD1, TGFB2, ME1, FGF2, HSP90B1, EPO,
TFRC, NUPR1, PCK1, XIAP, MAP2K1, CCNA2, BIRC5, GADD45G, IGFBP5, TRIB3, CCN2, CDK1, CCL5, TXN, BTG2, MAPT, CD36, CITED2, ACTB, UBE2C, RAF1, AR, MAP2K6, APOE, EIF2AK3,
NEFM, CD44, STAT1, GOT1, CTSD, GLUL, MAP2, TIMP1, SRC, CDC20, CXCL12, PDIA3, FYN, ALAD, CKB, FOSL2, MMP1, EDN1, GAD1, MAP2K2, ATF2, DNMT1, CCN1, CPT1A, ARG2,
NRP1, HSPA9, BAG3, IGF1R, MAP3K5, INSIG1, HSPA1B, INSR, RPS6KB1, TNFRSF1A, BAK1, ACO2, CYP2C9, GCH1, INS, TAGLN, GPX2, PPARGC1A, PTK2, THBS1, CDKN3, GSTA2, CASP1, MMP2, POMC,
CTH, BMP4, NEFL, CCND2, SLC2A2, EGR2, BIRC2, SLC7A11, FASN, TAC1, SPARC, ANGPTL4, IGFBP3, LEP, ITGAM, GJA1, CAPN1, TF, CD14, ANXA1, GNAI2, PRDX6, CCNE1, CAMK2A, BID,
GSS, MAFF, PRKCA, RB1, SREBF1, ZFP36, GRIN1, TNFSF11, SCD, CCL3, COL1A2, HSP90AA1, RET, LITAF, PENK, STMN1, MXD1, APAF1, TK1, STAR, TXN2, BBC3, IKBKB, CASP12, FOSB,
EPHX1, CES1, ATP1A1, H2AX, GDF15, GADD45B, GSTA1, CEBPA, SP1, CBS, CXCL2, KLF4, HMGB2, CRH, ITGAV, TXNIP, GDNF, TIMP2, CEBPD, NAMPT, NPY, BRCA1, ECH1, MARCKS, CDC42,
ERN1, S100B, CYP2B6, PLA2G4A, OGG1, LDHA, PDK1, MAP1LC3B, SLC39A8, CASP6, JAK1, CDKN1C, RAD51, HMGCR, RGS4, MSH6, PLD1, DNAJB1, ITGB1, TNFRSF11B, CYP2D6, SLC2A3, NEDD9, EIF2A, CYBA,
APEX1, CDK4, F2, NR4A2, RAC1, LPL, ERBB2, E2F1, JAK2, UNG, PARK7, ACACA, FTH1, HK2, S100A4, SLC3A2, ID1, ATM, IER3, KLF6, TJP1, TSHB, NTRK2, CD9, SIRT1,
BECN1, GSN, ADORA2A, G0S2, HSPA2, EGF, PIK3R1, DKK1, AQP4, ACO1, IRS2, KCNH2, NOX4, SESN2, MSMO1, TGFBR2, KYNU, RBP1, PER2, ALDH2, MKI67, BUB1, VDAC1, ASPM, SOCS3,
PRKCE, PRKAA1, PKM, S100A8, CA2, PRC1, STOM, DDB2, MBP, ATP5F1B, F3, CYP11A1, SRGN, ENO1, AKR1B1, IL18, ALAS1, FLT1, SLC16A1, PTEN, TYMS, IFIT1, SLC1A3, TNFAIP6, H1-10,
CYP2C19, ABCC3, NFAT5, CTSL, GPAM, PSEN1, MGMT, GSTM3, STIP1, SERPINE2, HOMER1, BCL2L11, KEAP1, ACTA2, LMNB1, IL1R1, SLC6A3, PDLIM7, PKP2, ATP7A, S100A6, IRS1, LDLR, XRCC1, KRT8,
G6PC1, PHLDA2, EFNB1, AHR, PDIA6, CAPN2, ELOVL6, LYZ, ACOX1, DNMT3B, SELENOP, FOXO1, HSPA4, SKP2, FOSL1, PDGFRB, PPP1R1B, ETS2, IFRD1, DNAJB9, ARG1, TFAP2A, NDRG1, SLC30A1, SLC40A1,
CNR1, PPP3CA, PLAU, PRKCB, GPX4, IGF2R, MT1E, PER1, GLS, MT3, HTRA2, INHBA, TYMP, HSD17B4, KPNA2, SLC7A5, CXCL10, F2R, IL12A, PLAUR, TLR4, EIF5, ACP5, CASP4, FABP5,
ANXA5, GEM, TNFSF9, S100P, CHEK1, DUSP6, CHAC1, RXRA, KDR, SLC11A2, MVP, BMP2, PTGS1, PRDX1, CYP2C8, SLC22A5, ANXA3, C3, RELB, GAL, PDIA4, KLF9, GHR, PMAIP1, HNRNPH1,
PDK4, S100A10, DCXR, TP53INP1, BLM, EMP1, CCND3, MMP3, CREBBP, CYP2A6, CEBPG, RASD1, TAT, MT1X, KLHL24, CYP19A1, USP18, CSRP3, ATF6, CASP2, OPRM1, DGAT1, CDC25A, SLC20A1, IFITM1,
NAT1, CDKN2A, IDH2, EZR, PTK2B, CD86, MCM2, SDC2, CKS2, IL17RB, NCF1, CDC25C, P4HA1, DUSP4, EIF2S1, GRIN2A, FANCG, RAD23A, PHGDH, GSTO1, IDH1, HTR1A, HSPE1, SMAD3, FNTB,
TFF1, ITGA5, TAP1, NES, BIN1, AK3, EPHX2, PROCR, CDKN2C, TNFRSF12A, CYB5A, ID3, E2F8, NRF1, FGFR1, CALB1, LCN2, IGFBP1, CYBB, ST3GAL1, CCNE2, HMGCS1, KIF23, TGFA, FKBP5,
CFD, MAD2L1, ACAT2, PON2, GBP2, COMT, ABCA1, CMBL, SOX18, TGM2, CCNG1, H2BC5, PPARA, GM2A, VLDLR, DDC, FOXO3, NR1I3, NFKB2, CFL1, CALCA, TUBB, HSPB8, TUBB3, EFNA1,
RFC5, CDK5, BCL10, GSTA3, CCL7, PLK2, DDAH2, ITGA2, HIPK2, SLC22A4, KCNJ8, RBPMS, S100A9, BCL6, CYP24A1, ASS1, PRKCZ, IL12B, BCL3, GRIA3, NCAM1, SCN3B, NAIP, CENPF, RAD50,
SLC1A1, CTNNA1, GPAT3, RETSAT, JUND, CES2, CYP7A1, EDNRB, HSPA1L, HMOX2, NFKBIB, SPHK1, SOX9, TANK, EIF4E, ARHGDIA, ALDOA, GFRA1, ERBB3, MAP3K8, NFIB, OCLN, ATP2A2, SULT1A1, NR1H3,
IVNS1ABP, AREG, GABRA1, CD40, BCL2A1, CHRNA4, MCM6, PPIF, IL1R2, ACADM, VNN1, DUT, WNT5A, CIRBP, VCAN, CALM1, TGFBR1, CLDN1, TUBA4A, PLCE1, PELI1, CDH2, DAPK1, PKLR, SERPINH1,
VCL, PGK1, GRB10, HGF, ARNT, MCM4, NCF2, CSF1, LRRFIP1, RHOB, LEPR, PSAT1, PDYN, BGLAP, CCNA1, MTHFD2, MCM7, LRP8, CDKN2D, ELK3, DRAM1, UGT1A6, SLC29A1, DEPP1, FBLN1,
NINJ1, SRM, CPS1, HMGCS2, PGD, TLR2, FST, PIR, KLF2, ZFAND2A, RIPK2, SCARB1, ITGB5, PAWR, SHH, GRIA2, ACTG2, ACSL1, SOD3, TPM1, ADIPOQ, PELO, NDUFS8, COL18A1, FDFT1,
FOXA2, ITGA3, AGRN, ABHD4, FABP4, SERPINB2, KIF20A, ERRFI1, PSMB9, PLTP, MALAT1, PMS1, ITIH2, CSF2, VWF, UBC, GCNT2, PDHB, GSK3A, MAP3K7, HSF1, CDC25B, ASAH1, ACADL, TUBB2A,
MIF, AFP, OPRK1, QSOX1, APLP2, TJP3, TENT5A, ANXA4, ABCC6, PTPN11, GSTZ1, SLC39A14, FADS2, TFAM, HDAC1, SMAD2, UBB, PDE4B, KRT17, LIF, HES1, FADS1, ARC, CCL20, COL2A1,
HBEGF, RELN, RFC3, MAP2K3, TFPI, IFNGR1, IL13, ERCC1, STC2, UCP1, HEBP2, HSD11B1, PDGFB, CDC6, RAMP2, HSPH1, MGP, S100A11, GPD2, CENPE, EIF5A, LIFR, HAMP, IGFBP4, B2M,
CENPU, NUDT4, COX6B1, MMP13, LAMC1, ESR2, ATP7B, IL11, GPNMB, TTR, ABAT, LIG1, SIVA1, IL33R, FDPS, EPOR, SHC1, AURKA, COL4A1, TPD52L1, RFC4, RARA, RHOA, REL, KLK6,
NFIL3, KRT18, PHLDA1, EGR3, ALCAM, LPIN1, EEF1A1, KIF15, SORT1, TSC22D1, PLAA, UBE2D3, UBE2N, RRAS, SDHA, RASSF1, PMP22, SLC1A5, HMGB1, PRLR, PPL, ANKRD1, MELK, BACH1, APOB,
PDCD4, SLC22A3, GSTM2, SYP, RGS16, POU5F1, MEF2C, FABP1, HELLS, P2RX4, CNTF, SULF1, GNAS, OXCT1, RSRP1, PPP1CB, PNPLA3, CD59, ACKR3, CLDN4, PROM1, ACSL3, ASNS, OAT, RBM5,
MCM5, LAMP2, ATP5F1A, ADAM9, ATRX, GUCY1B1, ISG20, PNPLA6, FADD, DLG4, VASN, AVP, IMPA2, DHCR24, THRB, ADORA1, MGST1, SNAI2, WIPI1, SEH1L, TRIM38, CYP26A1, PLK1, CCNF, PINK1,
ST13, TGFBR3, PCYT1A, BAG1, CTSS, IL1RN, ENC1, RPA2, SLC7A7, DHRS2, CYP26B1, HMGA2, TSC2, EPCAM, CPT2, CXCL3, EPAS1, ADAM17, OGDH, SERPINF1, SFTPB, PSMC5, VDR, INSIG2, FBXO32,
WEE1, ACADS, DBF4, CYP17A1, ABCC4, CFB, GRIA1, NME1, TFPI2, SLC31A2, CDC27, PRDM2, FUCA1, FGD4, HPCA, CDCA7, ETFB, IRAK2, ARHGDIB, ORM1, HBB, TSC22D3, MAP3K1, HERPUD1, PECAM1,
NHERF1, DBH, ZFP36L1, SLC25A20, NOL3, NPPA, FGF1, PLA2G2A, NTF3, KLF5, BDKRB2, SORBS1, NID1, ENTPD1, DBN1, IVD, CCNL1, CHRM2, NR2F2, GMNN, SLC1A4, TUBA1A, AKT2, DOK4, TRPV1,
LAMB1, GLDC, TRIM2, CHI3L1, EMP3, ARL6IP5, CHAF1A, RRAS2, CACNA1C, NIBAN1, NR5A2, MAPK10, PML, GSTK1, CD55, ACAA2, TMPO, CD68, ALDOC, APEH, PARD3, NEUROD1, NDUFA5, BMI1, DUSP5,
ACACB, LRP1, CDCA8, PLOD2, BCAT1, GUCY1A1, SLC22A2, MET, KRAS, TP53I3, BOK, COL12A1, RAC2, DIO2, HAVCR1, GALM, MACF1, MYOF, KCNMA1, PHLDA3, ATF5, PGAM1, MCM10, CNN1, ADIPOR2,
SLCO2B1, VASP, SAT1, CHUK, SORBS2, SCN1B, EDN2, S100A1, XAF1, ARHGEF3, GABARAPL1, PSME4, SPON2, ATP6V1A, PIGA, IDI1, PTTG1, IL15, FHL2, ECI1, DECR1, P4HB, NUSAP1, NRG1, HSD3B1,
PTPN6, RRM2B, UMPS, CAMK4, CDO1, ACSL4, FZD5, GMFB, CHGA, BST2, AQP1, CRP, CPPED1, HPRT1, LTF, FLRT3, TOMM70, FEN1, AIF1, RPS6KA1, PLA2G12A, PYGB, CD151, SQOR, DNAJB4,
ZEB1, RORA, PTX3, SLC2A5, CTSH, PLSCR1, GAD2, TNFAIP2, H1-0, FABP3, SLC27A2, BRAF, RACGAP1, ACTA1, LGALS4, COBL, PLEKHO1, IDS, CHST1, EN2, NOP56, NTRK3, PIM1, BTG3, TRAF2,
ELF3, NTRK1, IDH3A, CXCL11, PODXL, DHFR, CREB3, LBP, ANP32E, H4C3, TRIB2, LMO7, ARHGEF7, GTSE1, IL13RA1, NR2F1, TNS1, TOB1, ISG15, MAF, COL3A1, LOX, SGO2, APOA1, IL5,
CHEK2, PGR, PDGFA, TNC, CCNG2, TSPO, BMP7, LTA, PCSK9, CKAP2, AHCY, BARD1, LMCD1, IRAK1, TMEM97, TFF3, VGF, BBOX1, PPP3R1, NFE2L1, GBP1, TSGA10, SYBU, TGFB3, PBK,
GLRX, SESN1, PPARD, REV1, NMU, DNAJC9, ROCK1, EPHA2, PRIM1, TFDP1, CD63, AKAP9, PRKN, PGF, CDK6, ALPL, RRM1, CBX5, GART, PAPPA, TKT, CBR3, HMMR, PNOC, DDR1,
TCF7L2, CCPG1, CCS, DLC1, HSDL2, CST3, GSTA5, SELE, SULF2, PTPRF, NUCB2, DGAT2, SDC4, MYL9, ELK1, HNF4A, ATP5F1C, RASA3, EIF2B4, TMX4, TMT1A, MSX1, DDX17, ABCD3, EFNB2,
PPARGC1B, ANGPT1, BHLHE40, ALOX5, PFKFB3, BACE1, NASP, MXI1, GPRC5A, E2F3, PTPRK, PSMC3IP, LPCAT3, ABHD3, IRX3, MAP3K4, TENT5C, ZMYND8, RUNX2, MCMBP, PCBP3, TNFRSF1B, RAN, CD83, RICTOR,
CHDH, SMURF1, CCL4, BMAL1, MAP2K4, DUSP10, SLC6A8, PDGFRA, CACNA2D1, DLG1, GPT2, CRIP2, TPM2, ERBB4, NDUFS1, ATP2B4, POU2F1, ADAMTS1, HSPA6, ABTB2, LSS, POLR1B, TUBB4B, NDUFS3, ARHGAP5,
SYNCRIP, MFGE8, TPX2, ID4, HSD17B2, MME, LGALS1, DHCR7, PLA1A, GRK5, CHPT1, CDA, LAPTM5, SLC25A1, DUSP2, NEDD4L, KIF1B, NUCLEOLIN, AHNAK, S1PR1, SLC18A2, ABI2, RASGRP2, LMNA, TPM3,
DPYD, PLCG1, ABCC5, NFATC4, BAIAP2L1, NME7, CHRNE, NDUFS4, DEFB1, GPX7, RAB11FIP2, OPTN, PIK3R3, TTC3, THRA, ABL1, THY1, AMPD3, GLUD1, MYBL2, HNRNPA2B1, EEF2, BHMT, COL6A3, RBL1,
IL1RAP, FZD2, MRE11, CS, COLEC12, TERT, GNG4, MT1M, CCDC88A, LDHB, KIT, SOCS2, UGT1A1, AURKB, ENO3, CSF1R, IKBKG, MMP10, RRAD, SPTAN1, NPPB, NBN, ENDOG, SHMT1, SPON1,
BSG, PDLIM1, SERPINB8, SERPINB1, FANCC, CTNND1, ABCA5, PSD3, PEA15, FAM81A, FANCF, YWHAE, SPC25, GRN, KLF10, DNMT3A, MCM3, COX5A, CNN3, EIF4A2, OAZ2, NDUFB3, EFNB3, AQP3, UPP1,
TRH, ECT2, CYP3A7, ATP2B1, TTK, GUSB, GABRD, ATXN1, GOLGA4, HINT1, NPC2, PHYH, RAMP1, CD38, CX3CL1, MSH2, BLVRB, EZH2, ABCB4, DCN, BRCA2, SLC66A3, GNS, BUB3, METRN,
CELSR1, TOR1A, NEK2, YWHAZ, CADPS2, SHANK2, HNRNPAB, SLC47A1, GRK3, CHRNB2, PDLIM2, PAK2, DENND2C, PEX11A, SLC25A25, MAFK, PNRC1, ENO2, CXCL9, ATP1B1, SQLE, CANX, SDC1, TBX3, CDH11,
RACK1, HSD17B10, GRM1, ADCYAP1, DNAJA1, BUB1B, IER5, ANGPT2, ZBTB16, MTF1, SOS1, NUDT1, IFITM2, RRBP1, HJURP, PHIP, SLC2A4, MIR22HG, EPRS1, CLPX, PCF11, APLP1, FBLIM1, QPRT, PPP1R15B,
PI4K2B, PRRC2C, RGS5, IGFBP7, ATP1A2, NRIP1, CYP7B1, PHB1, UBE2D2, NAV2, SGK2, TOPBP1, CSNK1A1, TST, PLK4, FOXM1, DMD, ALDH6A1, DHRS3, PLLP, TK2, RNF145, TFB1M, MOCS1, SPATA20,
SLC48A1, THRSP, JPT1, RABGAP1L, LIMA1, SAA2, SFN, SNAI1, ADA, FKBP4, PDXK, CAMK2D, MT1G, COQ8A, RBBP4, AKR1D1, ACSL5, TMPRSS2, IGFBP2, SST, MRPL15, FUT1, EHHADH, FKBP1A, SPAG5,
SLC16A3, IL7, FJX1, MANEA, LIMK1, UAP1, ATOX1, MYCBP, SOCS5, ADCY5, MAP4, EFHD1, DKK3, LAMP1, DPYSL3, UBE2B, RHOQ, SRSF3, CYC1, MECOM, RPUSD2, SFRP2, SMAD1, CLIC4, NUF2,
POLA1, ANLN, GATA2, ADORA2B, BTG1, CREM, EREG, CREG1, GAB1, MMD, DPYSL4, STX3, TRPV6, NFATC3, IQGAP2, RNASET2, FXN, BORA, ATP8A1, MED13L, ACP1, FH, AHCYL1, ABCB11, APOA4,
PEBP1, MCAM, GRM5, MX1, HHEX, HTR3A, SERPING1, CTSC, DES, KIF2C, FOXF2, AGPAT5, HNRNPA1, HSD17B11, HDAC3, IREB2, RIOK3, PLAAT3, NDUFV2, FNBP1, ARF1, RANBP1, MAOB, TIPARP, CPE,
SAA1, NDC80, RGS17, GEMIN4, CLN8, PBX2, LZTFL1, ATG12, CDK9, SPRY1, BNIP3L, PCK2, HSD11B2, FTL, TUBA1B, GNE, GARS1, RPL7, EIF3A, RHOU, FSCN1, EIF4G2, PSMC6, UQCRC2, GLI1,
HNRNPDL, MAPKAPK2, PSAP, GPER1, TALDO1, C1QA, MMP7, FGA, LDLRAD4, GET1, KLHL23, NDUFB7, HTATIP2, STAT6, PLK3, TEK, SLC25A4, HTRA1, NFIX, MAPK4, ITM2B, CCAR1, ZMIZ1, EHBP1, FANCI,
NRXN1, EPS8, HSPB6, ST3GAL5, GABRG2, GGT1, AXL, NAP1L1, TACC3, VIP, CD47, PTHLH, GSTM5, GLIPR1, GCHFR, MKNK2, CH25H, ACAA1, MAP4K4, NFIC, NOTCH1, CCL11, HSP90AB1, A2M, ETHE1,
ADCY9, MEIS2, LHX2, LRPAP1, UPF3B, PAPOLA, PLPP3, DLGAP5, HBP1, ACTC1, CXCL14, RUNDC3B, IFI30, PSMC3, HDDC2, FMO1, COL6A1, MAFG, GH1, THBD, GATA3, LRIG1, UROD, FILIP1L, E2F5,
WNT11, LACTB2, CD70, XRCC5, LYN, RPL6, DDAH1, SORD, FGF9, ACOT2, SOCS1, ERO1A, AGR2, ANKRD37, FLCN, FLNB, SLIT2, KAT2B, HIGD1A, TOP2B, ETV5, ATF1, LIPG, MYLK, PITPNB,
ARHGAP45, CENPQ, SPEG, SEPTIN8, TIMM10, STX12, POLE2, COX4I1, HADH, KDM5B, MSI2, TIMM17A, SF3B1, DPP3, COX5B, YWHAQ, PCDH7, PEPD, PPIA, HTR2C, GPD1, TRIB1, FABP7, BIK, CEACAM1,
ORAI3, PLEKHG1, SRGAP1, RAD51C, GRPEL1, EIF4G1, ILK, PDPK1, STAT2, SCNN1A, MYD88, TIGAR, RAB8A, SMIM3, DMTF1, MAPKAPK3, PSMD8, STBD1, TCF12, TUBG1, DTNA, SLC20A2, LBR, RAI14, CDCA3,
SULT2A1, FHL1, PPP1R3C, EGLN3, IFIT3, NR3C2, DPP4, CEL, PFKL, PRKACB, FANCD2, PAK1, GLA, F8, LAMC2, EXO1, IRF1, PTGES, NUCKS1, DNAJC12, TSHZ1, KCNJ6, DYNC1H1, MLLT11, ZBTB10,
FAM107A, SRPK2, TPP2, MAFB, NDRG2, NR0B2, PRKACA, HSF2, USO1, CASR, HSPBAP1, GCSH, STRIP2, ENPP1, CRYZ, IRF9, TXNRD2, MTF2, SP110, TNNC2, KRT19, HOXB4, APOBEC3C, OPRD1, AKAP12,
SLC9A1, CDKN2B, MGLL, ANTXR1, S100A13, RAB8B, SIRT2, SMOC2, EDNRA, ROCK2, TXNL1, BCL2L2, IHH, MYLIP, ANXA6, SLC27A1, TDO2, ZFP36L2, SELENOW, RAB31, RND3, ZWINT, ETS1, NT5E, CD40LG,
IRF7, NTN4, GAB2, EXOC6, ECHDC2, CD24, YWHAB, TNFRSF10A, OLFML3, FUS, CXCL5, IFIT2, GINS2, RPS6, TDG, COCH, SDHB, ANGPTL2, MYL1, TAF1D, VAMP8, SRSF7, NFKBIZ, PROS1, STAT5A,
RAD51AP1, SPTBN1, WT1, GATA6, MVB12A, FKBP11, XRCC3, KIFC1, PRDX3, RBP4, IGFBP6, SFPQ, BCL2L12, SCLT1, DIABLO, CPEB2, FKBP1B, N4BP2L1, CALB2, EEF1D, AGPAT3, COX17, ATXN3, HMGCL, MAP1LC3A,
ARHGAP18, DLK1, PROX1, DPP7, HNRNPC, SLC38A2, DBI, MAP1B, TNFRSF21, TCF19, CAPG, SLC6A4, ENPP2, RGN, CD74, SLC12A2, PRKD1, EXOSC2, TYRP1, SLC67A1, FAM107B, PSPH, PSMA1, SHCBP1, DLD,
SLC16A6, EEF2K, AQP9, TCF4, SOX4, PPA2, NRXN3, ERC2, ERMP1, TMEM98, CREB3L3, JADE1, PHF20, S100A2, UCK1, FAT1, CDCA2, TRADD, EEF1G, P2RX7, GNB1, PAICS, EEF1A2, RPA1, PFKFB4,
CX3CR1, MTHFD1L, NUDT7, SPRY4, CDH3, ETFDH, PTGDS, ERCC4, SDF2L1, FBP1, CLK1, POLB, UGCG, TCP1, TNFRSF19, CPEB3, TLE5, MYADM, BRWD1, KLHL7, TMEM45A, MYL6, IGF2BP3, H2BC12, EPC1,
TMF1, ZCCHC7, NDUFS2, RRAGC, PTPRA, FAABTP, DVL1, COPE, KAT6B, SEMA4D, RAD17, RIF1, NRCAM, NANOG, DAPK3, GRINA, ATP5F1D, ARRB1, FLNC, SNX10, DAXX, UGP2, PTPRO, IQGAP1, RCAN2,
PTGR1, SLC19A1, ADRB1, PSMB1, NCOA3, CRABP2, PSRC1, UBE2I, FABP2, NRAS, TRPC6, MTR, ISL1, COQ2, NPRL3, RNF152, ST8SIA3, PFN2, PPAT, USP14, SLC13A2, RECK, FBXO30, DFFB, SVIL,
NABP1, SET, OLFM1, HPCAL1, VAT1, PTCH1, LPAR1, UBE2J1, GDI1, ADIPOR1, SLC38A3, SERPINA3, PTGES2, SMOX, NCAPG, GALNT7, RBM33, UBE2T, PPP2R5C, TBL1X, FMO5, IFNB1, SLC22A1, CAMKK2, PRIM2,
EMP2, ATAD2, CAVIN3, FZD1, CTTN, CACYBP, PERP, RBBP8, CFTR, C1S, PBLD, PPAN, ACVR1, MR1, ATP5ME, TRIM22, EXOSC4, GRIK5, GPRC5C, JCHAIN, CUL4A, MARS1, MSH3, TBC1D8, TMOD1,
SLC22A7, CA3, CPT1B, SLC6A6, INHBB, SAP30, PPP1R13L, KANSL1L, CERS4, BCAS1, LCMT2, EPM2AIP1, RRAGA, CCNT1, PDS5B, UNC5B, RASGRP1, PCTP, OPRL1, DICER1, RPS2, NR4A3, EP300, PNP, RND1,
PPP2CA, ITGB2, N4BP2L2, TMTC2, DARS1, OGFRL1, GABPA, EML4, CNN2, PKP4, PEMT, COX7A2, CIDEB, PHF20L1, ACSS2, AGO2, FADS3, LRG1, DDIT4L, SLC46A1, SERBP1, ITPR3, STAT4, ALAS2, TNNI3,
MIR21, GSTT2, IFI16, ACAD8, FNDC3A, SAP30L, RCHY1, GRHL3, ELF2, WWOX, LY96, SYNE1, OGA, CSNK1D, CORO1A, RBBP6, UQCRC1, SPSB1, CDK7, F2RL1, APOD, AK4, SMAD4, ARRDC3, PAX6,
SLPI, PTH, SLC17A6, OSM, GNA14, NEK4, AGPAT2, GRIK2, MMP16, TCF7, TIMM23, SRI, NTHL1, RLIM, SEC63, CHST9, HP, IL6ST, PSMB5, ECHS1, SLC22A6, RGS1, H2BC21, TIMELESS, CACNA1G,
ACSL6, MACROD1, ABCB6, CHCHD10, PF4, SDHC, TBC1D4, HMGA1, TPBG, TRIO, CHST6, FXR1, PHF3, CERK, BCOR, SNAPC1, MYBBP1A, PLSCR2, SLC66A1, SMTN, HOXB9, ANKRD11, EPS8L2, NEK1, USP25,
RAB11FIP1, FAR2, FOXC1, SERINC3, SHMT2, KIF22, KCNJ2, BCAR3, COL4A2, ATP5MC1, SUCLG1, NPM1, PTP4A1, NR1D2, DAB2, MAT2A, CENPA, ALDH3A1, OPA1, PSMD11, NDUFB2, COX15, TDRD7, GPI, NFE2L3,
LY6D, SEC62, DCK, NT5DC2, PSMB10, ANKRD12, APLN, ANPEP, FGF21, MOK, EED, ZFTRAF1, KAZALD1, MLF2, DR1, MED17, WTAP, TRPC4, MIS18BP1, CPVL, PMEL, LCORL, ADRB2, ZDHHC11, PIK3CA

Gene set: Neurotoxicity Syndromes
Link: http://ctdbase.org/detail.go?type=disease&acc=MESH:D020258
